Organism: Homo sapiens
Source: miEAA, GO Annotations indirect mature

microRNAs (184):
hsa-miR-100-3p, hsa-miR-106a-5p, hsa-miR-106b-5p, hsa-miR-1179, hsa-miR-1180-5p, hsa-miR-122-5p, hsa-miR-1224-3p, hsa-miR-1233-5p, hsa-miR-1253, hsa-miR-1267, hsa-miR-1279, hsa-miR-129-5p, hsa-miR-1295b-5p, hsa-miR-136-5p, hsa-miR-143-3p, hsa-miR-143-5p, hsa-miR-150-5p, hsa-miR-16-5p, hsa-miR-17-5p, hsa-miR-186-3p, hsa-miR-1912-3p, hsa-miR-192-5p, hsa-miR-197-3p, hsa-miR-200c-5p, hsa-miR-203b-3p,
hsa-miR-204-5p, hsa-miR-20a-5p, hsa-miR-20b-5p, hsa-miR-211-5p, hsa-miR-212-5p, hsa-miR-215-5p, hsa-miR-221-5p, hsa-miR-302a-3p, hsa-miR-302a-5p, hsa-miR-302b-3p, hsa-miR-302c-3p, hsa-miR-302d-3p, hsa-miR-302e, hsa-miR-30c-1-3p, hsa-miR-30c-2-3p, hsa-miR-31-5p, hsa-miR-3135b, hsa-miR-3155a, hsa-miR-3155b, hsa-miR-3170, hsa-miR-3176, hsa-miR-329-3p, hsa-miR-338-5p, hsa-miR-34a-5p, hsa-miR-34c-5p,
hsa-miR-3616-3p, hsa-miR-362-3p, hsa-miR-3622b-5p, hsa-miR-3652, hsa-miR-3664-5p, hsa-miR-367-5p, hsa-miR-371a-5p, hsa-miR-371b-5p, hsa-miR-372-3p, hsa-miR-372-5p, hsa-miR-373-3p, hsa-miR-373-5p, hsa-miR-3922-3p, hsa-miR-3938, hsa-miR-3941, hsa-miR-4282, hsa-miR-4291, hsa-miR-4310, hsa-miR-4312, hsa-miR-4325, hsa-miR-4422, hsa-miR-4423-5p, hsa-miR-4430, hsa-miR-4436b-3p, hsa-miR-4456,
hsa-miR-449a, hsa-miR-449b-5p, hsa-miR-4524a-3p, hsa-miR-4534, hsa-miR-4632-5p, hsa-miR-4639-3p, hsa-miR-4653-3p, hsa-miR-4659a-3p, hsa-miR-4659b-3p, hsa-miR-4699-5p, hsa-miR-4708-5p, hsa-miR-4714-5p, hsa-miR-4753-3p, hsa-miR-4755-5p, hsa-miR-4757-5p, hsa-miR-4768-5p, hsa-miR-4770, hsa-miR-4786-5p, hsa-miR-4797-5p, hsa-miR-484, hsa-miR-493-5p, hsa-miR-5006-3p, hsa-miR-5007-3p, hsa-miR-500b-3p, hsa-miR-504-3p,
hsa-miR-507, hsa-miR-5089-5p, hsa-miR-512-3p, hsa-miR-514a-5p, hsa-miR-5190, hsa-miR-519d-3p, hsa-miR-520a-3p, hsa-miR-520b-3p, hsa-miR-520c-3p, hsa-miR-520d-3p, hsa-miR-520e-3p, hsa-miR-520g-3p, hsa-miR-520h, hsa-miR-526b-3p, hsa-miR-526b-5p, hsa-miR-541-3p, hsa-miR-548e-5p, hsa-miR-550a-3p, hsa-miR-550b-3p, hsa-miR-557, hsa-miR-5587-5p, hsa-miR-5693, hsa-miR-5698, hsa-miR-603, hsa-miR-6088,
hsa-miR-616-5p, hsa-miR-617, hsa-miR-623, hsa-miR-633, hsa-miR-6499-3p, hsa-miR-6501-5p, hsa-miR-6505-3p, hsa-miR-6513-3p, hsa-miR-6514-5p, hsa-miR-654-5p, hsa-miR-6728-3p, hsa-miR-6731-5p, hsa-miR-6734-3p, hsa-miR-6735-5p, hsa-miR-6744-3p, hsa-miR-6747-3p, hsa-miR-6758-3p, hsa-miR-6769a-5p, hsa-miR-6769b-5p, hsa-miR-6778-3p, hsa-miR-6778-5p, hsa-miR-6788-5p, hsa-miR-6794-3p, hsa-miR-6801-5p, hsa-miR-6805-3p,
hsa-miR-6809-3p, hsa-miR-6828-3p, hsa-miR-6832-3p, hsa-miR-6832-5p, hsa-miR-6833-3p, hsa-miR-6835-3p, hsa-miR-6855-5p, hsa-miR-6871-5p, hsa-miR-6873-5p, hsa-miR-6875-3p, hsa-miR-6878-3p, hsa-miR-6878-5p, hsa-miR-6879-5p, hsa-miR-6890-5p, hsa-miR-7106-3p, hsa-miR-7114-3p, hsa-miR-7157-5p, hsa-miR-7158-3p, hsa-miR-744-3p, hsa-miR-766-3p, hsa-miR-767-3p, hsa-miR-7703, hsa-miR-7705, hsa-miR-7843-5p, hsa-miR-7973,
hsa-miR-8055, hsa-miR-8073, hsa-miR-8082, hsa-miR-8085, hsa-miR-8485, hsa-miR-9-3p, hsa-miR-92a-2-5p, hsa-miR-93-5p, hsa-miR-9500

microRNA set: inositol diphosphate pentakisphosphate diphosphatase activity (GO:0052842)
